# cell proliferation involved in heart valve development

Organism: Homo sapiens
Source: Gene Ontology annotations
Aspect: biological process
Evidence codes: IEA electronic annotation; IMP mutant phenotype

Any cell proliferation that is involved in heart valve development.

Genes annotated directly (1):
- TWIST1 (twist family bHLH transcription factor 1): involved in, IMP PMID:20804746; IEA

Identifier: GO:2000793
Synonyms: cell proliferation of cardiac valve development; cell proliferation of heart valve development
Parent terms: is a cell population proliferation; part of heart valve development
